# improved glucose tolerance

Organism: Mus musculus (genes given as human orthologs)
Source: Harmonizome dataset MPO Gene-Phenotype Associations
Set type: phenotype
Association: gene-phenotype associations from phenotyping studies of knockout mice
Measurement: association by various assays depending on phenotype

better than the normal response to oral consumption or intravenous injection of specified amounts of glucose and indicative of insulin sensitivity; measured by determining whole blood or plasma sugar level in a fasting state before and after taking glucose at specified intervals (Mammalian Phenotype Ontology, MP_0005292)

Genes (142):
ST3GAL5, PIK3R1, SLC5A2, GATM, PTPN11, CXCL14, TCF7L2, PPARA, GAST, CNOT3, SOCS3, COL4A5, ADGRF5, SGMS2, BCAT2, SCD, PPM1L, INPPL1, KL, PPP1R3B, PGR, CRBN, GNAO1, CES1, APOE,
NLN, FABP5, STRA6, SORBS1, RAPGEF3, ZBTB20, SPP1, PASK, UCN3, ITPRID2, ANGPTL2, FTO, ACOT13, EPM2A, EPM2AIP1, SDC3, FFAR1, USP22, MBOAT4, MAPK13, FGF23, TLR2, GCG, EMC10, IAPP,
INPP5K, AKT1, SCN3A, MAPK8, FSTL3, MIR184, MAPKBP1, LGALS12, SLC5A1, GRB14, GPR21, ARPC2, ACOT11, SOCS7, GDF3, SERTAD2, NOS3, LDHA, DBN1, SSTR5, PPARG, PTPN1, RCAN2, CERS6, BRD2,
KCNB1, PLA2G1B, PDK4, RETN, SIK3, NPY6RP, PRKAR2B, LRRN3, SLC25A4, ADIPOR2, NOS2, UCP3, TXNIP, MARK3, MSTN, COL1A1, COX4I2, TLR4, PPARGC1A, CHRM3, TGFB1, CREBBP, DGAT1, MYO7A, ABCC9,
DOK1, MBD5, GNAS, PHOX2A, GCGR, FARSA, F2RL1, UBE3B, SLC13A5, DPP4, LEPR, SRA1, KLF15, IL10RB, CIDEC, SLC16A1, BACH2, AHSG, CACNA1B, NSUN2, ACTB, CBL, MARK2, MOGAT2, ATF4,
NCOA3, MGLL, GSK3A, AKAP5, USH1C, CCL13, HSD11B1, LRP6, G0S2, SLC27A5, CDH23, PRKCD, CSMD1, GHRL, OPRM1, PNPLA2, CAMKK2

Link: http://www.informatics.jax.org/searches/Phat.cgi?id=MP:0005292
